Organism: Homo sapiens
Source: miEAA, miRWalk GO mature

microRNAs (159):
hsa-miR-365a-3p, hsa-miR-10a-5p, hsa-miR-320c, hsa-miR-9-5p, hsa-miR-93-3p, hsa-miR-744-3p, hsa-miR-20b-5p, hsa-miR-130b-5p, hsa-miR-423-5p, hsa-miR-320a-3p, hsa-miR-1229-3p, hsa-miR-196a-5p, hsa-miR-328-3p, hsa-miR-30c-5p, hsa-miR-26b-5p, hsa-miR-339-5p, hsa-miR-26a-5p, hsa-miR-455-3p, hsa-miR-374b-5p, hsa-miR-31-5p, hsa-miR-27b-3p, hsa-miR-141-3p, hsa-miR-10b-5p, hsa-miR-939-5p, hsa-miR-19a-3p,
hsa-miR-33a-5p, hsa-miR-155-5p, hsa-miR-23b-3p, hsa-miR-197-3p, hsa-miR-217-5p, hsa-miR-101-3p, hsa-miR-200b-3p, hsa-miR-584-5p, hsa-miR-361-3p, hsa-miR-652-3p, hsa-miR-126-3p, hsa-miR-25-3p, hsa-miR-378a-3p, hsa-miR-1307-3p, hsa-miR-421, hsa-miR-17-5p, hsa-miR-625-5p, hsa-miR-96-5p, hsa-miR-378a-5p, hsa-mir-31, hsa-miR-215-5p, hsa-miR-125b-5p, hsa-miR-324-3p, hsa-miR-505-5p, hsa-miR-223-3p,
hsa-miR-7-5p, hsa-miR-877-3p, hsa-miR-34a-5p, hsa-miR-519d-3p, hsa-miR-326, hsa-miR-222-3p, hsa-miR-146b-5p, hsa-miR-500a-5p, hsa-miR-148b-3p, hsa-miR-615-3p, hsa-miR-29c-3p, hsa-miR-193b-3p, hsa-miR-30a-5p, hsa-miR-200c-3p, hsa-miR-128-3p, hsa-miR-1296-5p, hsa-miR-331-3p, hsa-miR-130b-3p, hsa-miR-103a-3p, hsa-miR-424-5p, hsa-miR-181b-5p, hsa-miR-92a-1-5p, hsa-miR-1226-3p, hsa-miR-19b-3p, hsa-miR-330-5p,
hsa-miR-192-5p, hsa-miR-138-5p, hsa-miR-877-5p, hsa-miR-429, hsa-miR-125a-5p, hsa-miR-21-5p, hsa-miR-145-5p, hsa-miR-3909, hsa-miR-324-5p, hsa-miR-106b-5p, hsa-miR-133a-3p, hsa-miR-92b-3p, hsa-miR-340-5p, hsa-let-7e-5p, hsa-miR-15a-5p, hsa-miR-335-5p, hsa-miR-708-5p, hsa-miR-149-5p, hsa-let-7c-5p, hsa-miR-744-5p, hsa-miR-1225-3p, hsa-miR-221-3p, hsa-miR-122-5p, hsa-miR-32-5p, hsa-miR-124-3p,
hsa-miR-148a-3p, hsa-miR-191-5p, hsa-miR-338-3p, hsa-miR-373-3p, hsa-miR-27a-3p, hsa-miR-142-3p, hsa-miR-1-3p, hsa-miR-769-3p, hsa-miR-181d-5p, hsa-miR-30b-5p, hsa-miR-29b-3p, hsa-miR-214-3p, hsa-miR-146a-5p, hsa-miR-1301-3p, hsa-miR-1914-3p, hsa-let-7b-5p, hsa-miR-505-3p, hsa-miR-16-5p, hsa-miR-195-5p, hsa-miR-152-3p, hsa-miR-24-3p, hsa-miR-18a-3p, hsa-miR-200a-3p, hsa-miR-758-3p, hsa-miR-204-5p,
hsa-miR-92a-3p, hsa-miR-98-5p, hsa-miR-181a-5p, hsa-miR-20a-5p, hsa-miR-218-5p, hsa-miR-484, hsa-let-7f-5p, hsa-miR-769-5p, hsa-miR-18a-5p, hsa-miR-616-3p, hsa-miR-503-5p, hsa-miR-185-5p, hsa-miR-589-3p, hsa-miR-132-3p, hsa-miR-423-3p, hsa-miR-93-5p, hsa-miR-186-5p, hsa-miR-375-3p, hsa-miR-219a-5p, hsa-miR-29a-3p, hsa-miR-15b-5p, hsa-miR-320b, hsa-miR-190a-5p, hsa-miR-33b-5p, hsa-miR-130a-3p,
hsa-miR-184, hsa-miR-296-3p, hsa-miR-15a-3p, hsa-miR-183-5p, hsa-miR-99a-5p, hsa-miR-1909-3p, hsa-miR-941, hsa-let-7a-5p, hsa-miR-346

microRNA set: GO0005543 phospholipid binding
